Gene list: quetiapine CTD 00002730
Species: Homo sapiens
Database: Enrichr library DSigDB
Set type: genes related to a drug: targets, kinase assay hits, perturbation signatures and literature links
Resource: http://tanlab.ucdenver.edu/DSigDB/DSigDBv1.0/

Genes (14):
HTR1D HTR1A HTR2A HTR1E KCNH2 DRD3 TDP1 DRD2 CHRM4 CYP3A4 ABCG2 PRL HTR1F ABCB1
